PMC2677552__F3
Homo sapiens, Harmonizome dataset PFOCR Pathway Figure Associations 2023

PharmGKB pathway diagrams (Pathway Figure Optical Character Recognition, )

Study: PMC2677552
Link: https://pfocr.wikipathways.org/figures/PMC2677552__F3.html
Set type: pathway

Genes (8):
CYP19A1, CYP2B6, CYP2C19, CYP2C9, CYP2D6, CYP3A4, ESR2, HSD17B1
